Organism: Macaca mulatta
Source: Gene Ontology annotations
Aspect: molecular function
Evidence codes: IBA biological aspect of ancestor

Genes annotated directly (1):
- MLN: enables, IBA

GO term: motilin receptor binding
Binding to a motilin receptor.
Identifier: GO:0031788
Parent terms: is a G protein-coupled receptor binding
